Organism: Saccharomyces cerevisiae S288C
Source: Gene Ontology annotations
Aspect: biological process
Evidence codes: IDA direct assay; IEP expression pattern; IGI genetic interaction; IMP mutant phenotype

Genes annotated directly (7):
- DDR2 (Ddr2p): involved in, IEP PMID:9473471
- MSN2 (stress-responsive transcriptional activator MSN2): involved in, IGI with MSN4 PMID:10652100; IGI with MSN4 PMID:11102521; IMP PMID:11102521; IGI with MSN4 PMID:8641288
- MSN4 (stress-responsive transcriptional activator MSN4): involved in, IGI with MSN2 PMID:10652100; IGI with MSN2 PMID:11102521; IMP PMID:11102521; IGI with MSN2 PMID:8641288
- NCL1 (tRNA (cytosine-C5-)-methyltransferase): involved in, IMP PMID:22760636
- RIM15 (protein kinase RIM15): acts upstream of or within, IMP PMID:38539794
- STE20 (mitogen-activated protein kinase kinase kinase kinase STE20): involved in, IDA PMID:15652479
- UBP2 (ubiquitin-specific protease UBP2): involved in, IMP PMID:25622294

GO term: cellular response to hydrogen peroxide
Any process that results in a change in state or activity of a cell (in terms of movement, secretion, enzyme production, gene expression, etc.) as a result of a hydrogen peroxide (H2O2) stimulus.
Identifier: GO:0070301
Parent terms: is a cellular response to reactive oxygen species; is a response to hydrogen peroxide
